microRNA set: POT1
Species: Homo sapiens
Database: miEAA, miRTarBase mature

microRNAs (25):
hsa-miR-1277-5p, hsa-miR-134-5p, hsa-miR-190a-3p, hsa-miR-223-5p, hsa-miR-3118, hsa-miR-3149, hsa-miR-3164, hsa-miR-329-3p, hsa-miR-33a-3p, hsa-miR-362-3p, hsa-miR-3941, hsa-miR-410-3p, hsa-miR-4501, hsa-miR-4762-5p, hsa-miR-4999-3p, hsa-miR-5011-5p, hsa-miR-511-3p, hsa-miR-548e-5p, hsa-miR-603, hsa-miR-6820-3p, hsa-miR-6835-3p, hsa-miR-6867-5p, hsa-miR-8066, hsa-miR-8068, hsa-miR-8485
